Relations of Homo sapiens FBXW11 in MSigDB transcription factor motif sets, through Pathway Commons

FBXW11 has its expression controlled by AHR; ATF1; ATF3; ETS2; FOXA1; FOXI1; GATA1; GATA2; JUN; LEF1; MEF2A; MYOD1; NFE2; POU3F2; SP1; STAT1; STAT6; TAL1; TBP; TCF3; YY1; ZEB1.